Organism: Homo sapiens
Source: Enrichr library Rare Diseases GeneRIF ARCHS4 Predictions
Set type: genes associated with a disease
Resource: https://www.ncbi.nlm.nih.gov/gene/about-generif

Genes (200):
ARG1, ADH1C, CYP2C18, SLC22A10, MTARC2, HAO2, UGT2B4, PLA2G12B, PCSK6, C8A, PROC, INHBC, C4A, G6PC1, NR1I2, C5, ABCC6, SERPINC1, AMDHD1, C9, ENTPD5, FGG, FCN2, C6, PAH,
UROC1, UGT1A1, TMPRSS6, UGT1A3, FGB, GNMT, H6PD, APOF, A1BG, C3, ALB, RP11-35N6.6, CFHR5, ACSM2B, ORM2, CFHR2, ADH1A, CYP2J2, SEC16B, TDO2, ABCB4, HAO1, APOC2, GJB1, HABP2,
HP, FMO3, GLYAT, SLC25A47, OIT3, UGT2B10, APOC1, SERPINF2, FGL1, TF, TAT, AOX1, RBP5, PON1, GLYCTK, CYP2E1, GATM, DPYS, AGXT, MLXIPL, ADH6, APOH, FTCD, CYP4A22, HPR,
RDH16, C4BPA, ADH1B, CES1, RP11-400G3.5, HSD17B6, ASGR2, BHMT, CFHR1, UGT1A9, CYP2C9, SHMT1, VTN, KNG1, MST1, C3P1, SLC28A1, NR1H4, C2, HGD, F9, PGLYRP2, ADH4, KLKB1, HNF4A,
HPD, UGT2B15, APCS, F11, ALDH4A1, MAT1A, CFH, RP4-608O15.3, GBP7, ITIH1, C8B, C4B, MTND4P20, GYS2, ORM1, SERPINA1, GLYATL1, AGXT2, ACSM5, C1S, SAA4, GCKR, HGFAC, MAOB, ANG,
ACOT12, UGT1A4, PLGLB2, ITIH4, OTC, SERPINA10, ABCG8, EPHX1, ACSM2A, SLC27A2, SLCO1B1, AADAC, SERPINA4, HPX, MBL2, PRODH2, CYP2C8, ABCB11, F2, ABCG5, RP5-966M1.6, SLC22A1, BAAT, PLG, AFM,
CYP4F3, PCK1, CFHR4, MASP2, CYP2D6, CYP4A11, ANGPTL3, LPA, UGT2B7, SDS, SERPIND1, ITIH3, SULT2A1, CYP2B6, F7, FMO5, APOC4-APOC2, RBP4, AKR1C4, F12, NAT2, CFB, APOC3, SLC22A7, SLC10A1,
CYP8B1, HPN, AMBP, DMGDH, APOA5, CFHR3, F13B, LRG1, BHMT2, HRG, ALDH1L1, FGA, SLC2A2, CYP4F2, GC, A1CF, CPB2, CYP2A6, PIPOX, RGN, CYP2C19, SLC38A3, EHHADH, TFR2, ACOX2

Gene set: Rotor syndrome
